Set: superficial stratum of r5Lim
Species: Mus musculus
Database: Enrichr library Allen Brain Atlas
Set type: genes expressed above or below the brain average in a brain structure
Resource: http://www.brain-map.org/

Up-regulated or higher (301):
Ankrd49, C10ORF76, Acly, Kcnmb1, Tm2d1, Samd3, Pfdn4, Cdk2ap1, Cdc25c, Rfk, Pigz, Saxo6, Rassf9, Vwa5a, Mvk, Adam19, Gstm4, Calcb, Lmod2, Pfkfb2, Alkbh4, Golt1a, Glb1l, Peli3, Tgfb1i1,
MAGEA11, Krt25, Cisd2, Htra1, Ints2, Gmpr, Stat3, Ascl2, Itpr3, Cimap1a, Isg20, Nup54, Col9a1, Mrgprf, Arb2a, Plau, Atox1, Gjb5, Anxa2, Galk2, Fgr, Lhx4, Gnat1, Npas3, P2ry2,
Cd151, Cpvl, Cacybp, Mettl14, Vars1, Dis3, Trex2, Adat2, Ppm1a, Tex261, Bcl2l13, Gen1, Mogs, Trip4, Fbln7, Hspb8, Orc5, Ufd1, Tsks, Prdx1, Itgb7, Kcnj14, Entpd3, Glyat, Syt3,
Ywhaq, Spsb2, Sync, Popdc3, Slc18a3, Hdx, Fbxo2, Sdf2, Lsm3, Pomt1, Alox5ap, Plaat3, Cep290, Phox2b, Pglyrp2, Lgals1, Axin1, Ttk, Gpc2, Pstpip1, Pus7l, Tubb4a, Itpr2, Gpt, Dpagt1, Eif6,
C1ql4, Slc17a3, Cdx4, Hscb, Sack1e, Rps6kb1, Ooep, Garin2, Parva, Slc45a3, Wdr59, Kctd10, Isl1, Ubr1, Bcl2, Pcbp3, Tasp1, Pfdn1, Tmigd1, Matn1, N4bp2, ZNF764, Spr, Dmrt3, Kcnq4,
Sigmar1, Exosc3, A4galt, Fbxl4, Tnni1, Syt15, Senp8, Commd9, Bcl6, Vipr2, Bcl7b, C9ORF89, Snip1, Txndc8, Ifngr2, Or6s1, Lrat, Ca1, Gem, Epc2, Acads, Tmem143, Taf6l, Timm50, SERPINA3,
Usp25, Pappa, Wnt8b, Pex14, Fchsd2, Sv2c, Rxfp2, Nck1, Chat, Ppl, Clpb, Sgpp1, Gsc, Cdkn2d, OR4C45, Cd55, Sms, Blmh, Hspb2, Lrrc49, Trim68, Prune2, Mypn, Lsm4, Golim4,
Nup42, Tmem216, Xk, Gphn, Aqp9, Erbb3, Bckdk, Capn2, Crygb, Ube2f, Itga3, SI, Nfkb2, Tmem207, Nutf2, Nmb, P2rx5, Mak16, Aktip, Tmem14c, Mrps22, Nod1, Bfar, Rabl2, Tpp2,
Il1rl1, Klhl15, Dcdc2a, Aoc2, Ptcd2, Slc35h1, Plcd4, Gsr, Zfand5, Mmp9, Ano10, Muc6, Scamp1, Best2, Tnfsf14, Lias, Senp5, Styxl1, Tyw1, Kif5b, P2rx6, Mrpl39, Eci2, Sla2, CST9L,
Csrp2, Fstl1, Snx8, Flnc, Lrrc14, Lap3, Capn1, Ndufb4, Dcaf10, Sftpc, Pdgfd, Slc4a2, Ppp2r2b, Reep4, TPD52L3, Adra2b, Rnaseh2a, Osbpl6, Lifr, Tlx1, Tmem86b, Hspb1, Pgls, Lgals8, Vav1,
Trim42, Mecom, Mppe1, Scn9a, Slc5a7, Coq7, Gpaa1, Pwwp3b, Casp14, Mtap, Pmp22, Krt13, Pacrg, Slc6a4, Plce1, Grin3b, Khk, Tnk1, C3ORF62, Olfml2b, Surf2, Slc10a4, Mrpl12, Cd300c, Zc3hc1,
Nectin4, Prss37, Tlr7, Sarm1, Esyt1, Itgb1bp2, Hoxc11, S100b, Pigh, Spink5, Kti12, Muc5b, Rgs19, Zmym1, C2cd2, MS4A6A, Spdya, Tti2, Pfn3, Slbp, Il6st, C10ORF10, M6pr, Apobr, Hars1

Down-regulated or lower (300):
Dcc, Acyp1, Adam30, Adamts13, Adamts8, Adarb2, Adsl, Agmo, Agr3, Alpk3, Amigo2, Ankrd44, Dao, Aqr, Arl6ip5, Atf7, Avpr1a, Bbx, Bcl3, Bcl9, Bex4, Bhlhe23, Bpifb2, C10ORF32, C11ORF91,
C12ORF57, C16ORF91, C16ORF96, C1ORF95, C1qb, C2ORF73, C2ORF81, C3ar1, C6ORF15, C8ORF76, Camk2a, Casp2, Casp7, Catsperb, Cbx7, Cby1, Ccdc134, Ccdc138, Ccdc27, Ccnd1, Ccr6, Cdc6, Cdk5, Cdon, Ces4a,
Chml, Clp1, Clpx, Cntln, Cntnap3, Col8a2, Cpne5, Cryba1, Ctsg, Ctsh, Cxcl5, Cys1, Cyyr1, Dapk1, Dapp1, Dcdc5, Ddx31, Dph3, Dpy19l3, Drd1, Eapp, Edn1, Ednrb, Epha2, Fam124a,
Fam91a1, Fancb, Fancl, Fbxw4, Fcer1g, Fcgbp, Fcgr2b, Fgf4, Fmnl3, Fos, Foxf2, Fpr2, Frmpd2, Fxyd1, Fzd2, Garin1b, Gdpd2, Gipr, Gk, Gkn1, Glce, Gldc, Gnpda2, Gpr142, Gpr20,
Gpr3, Gprasp3, Gprc6a, Grb7, Gsc2, Gsx1, Gtf3a, Hipk2, Hoxa7, Hoxb1, Hpdl, Hsd17b6, Hyal4, Il17f, Il17ra, Il1rapl2, Il20ra, Il5, INS, Iyd, Jund, Kctd12, Khsrp, KIAA2018, KIF4A,
Klf6, Klrb1, Kprp, Lamb1, Lamp3, Lcn10, Lcn6, Lefty2, Lingo2, LOC100129924, LOC101929327, Lrit1, Lrrc15, Lrrc8d, Lyg2, Mageb18, Marveld1, Mc3r, Mdm4, Mettl22, Mmrn1, Mocos, Mpped2, Mpzl3, Mrpl14,
Mtbp, Mthfd2l, Myo5c, Myod1, Mzt1, Nags, Ncapg, Ncoa3, Nemp2, Neurl2, Neurl4, Nfkbil1, Nlrc4, Nlrp9b, Nmral1, Nmu, Nos3, Npas2, Nr2c2, Tec, Nrarp, Nsl1, Nt5c2, Ntsr2, Opn3,
Or10a2, Or4n5, Or51a7, Or51i2, Osgep, Osr2, Otoa, Pcdhga7, Pcsk4, Pdcd1, Pggt1b, Pkp4, Pla2g3, Plpp2, Pnliprp2, Pnma2, Ppie, Ppp1r11, Pprc1, Prf1, Prox1, Prrc1, Prss33, Prss57, Psme3ip1,
Ptprn2, Rai14, Rassf10, Rbbp4, Rgl3, Rgs12, Rgs8, Rgs9bp, Rhbg, Ripk4, Rln1, Rnf215, Sap30bp, Cd36, Sema3g, Sergef, Serpina7, Serpinb11, Serpinb7, Shmt2, Slc1a3, Slc22a15, Gda, Slc25a35, Slc25a38,
Slc25a44, Slc26a1, Slc26a7, Slc2a13, Slc5a12, Slc66a2, Slc6a16, Slc6a19, Slco2a1, SLCO6A1, Smad2, Snai1, Snx33, Snx4, Spg21, Spink8, Spint1, Srsf9, Sstr1, St6galnac5, Stk38, Suclg2, Tab2, Taf2, Tbpl2,
Tceanc, Tcfl5, Tdp1, Tent5b, Tet2, Tfap2d, Tgfb1, Themis, Tmem107, Tmem119, Tmem179b, Tmem209, Tmem236, Tmem41a, Tmem52, Tmprss4, Tnfsf13, Toe1, Tpm3, Trem1, Triml1, Trpc3, Trpc7, Tssc4, Ube2z,
Ugt2b5, Unc5d, Utp23, Vax1, Vhl, Vit, Vrk1, Wfdc1, Wfdc5, Wiz, Xrra1, Ydjc, Zbtb33, Zbtb42, Zbtb8b, Zfp207, Zfp28, Zfp608, Zfp865, Zic5, ZNF14, ZNF286A, ZNF658, ZNF7, Znrf4
